Organism: Rattus norvegicus
Source: Gene Ontology annotations
Aspect: biological process
Evidence codes: IBA biological aspect of ancestor; IDA direct assay; IEA electronic annotation; IEP expression pattern; IMP mutant phenotype; ISO sequence orthology; ISS sequence or structural similarity; NAS non-traceable author statement; TAS traceable author statement

Genes annotated directly (93):
- Adamts13 (ADAM metallopeptidase with thrombospondin type 1 motif, 13): involved in, IEP PMID:16689760
- Ahr (aryl hydrocarbon receptor): involved in, IEP PMID:9653054; ISO
- Aifm1 (apoptosis inducing factor, mitochondria associated 1): involved in, IEP PMID:11781347
- Alad (aminolevulinate dehydratase): involved in, IEP PMID:20517888
- Arhgap33 (Rho GTPase activating protein 33): involved in, IEP PMID:24003235
- Arnt (aryl hydrocarbon receptor nuclear translocator): involved in, NAS PMID:12586752
- Asl (argininosuccinate lyase): involved in, IEP PMID:20452409
- Asns (asparagine synthetase (glutamine-hydrolyzing)): involved in, IEP PMID:18164361
- Ass1 (argininosuccinate synthase 1): involved in, IEP PMID:20452409
- Atf4 (activating transcription factor 4): involved in, IEP PMID:20026213
- Bax (BCL2 associated X, apoptosis regulator): acts upstream of or within, ISO | involved in, ISS; ISO
- Bcl2 (BCL2, apoptosis regulator): acts upstream of or within, ISO | involved in, ISO
- Bdh1 (3-hydroxybutyrate dehydrogenase 1): involved in, IEP PMID:2773392
- Blmh (bleomycin hydrolase): acts upstream of or within, ISO | involved in, IBA
- Brip1 (BRCA1 interacting DNA helicase 1): involved in, IEP PMID:24243707
- Casp1 (caspase 1): involved in, IEP PMID:20638366
- Casp6 (caspase 6): involved in, IEP PMID:16733813
- Cat (catalase): involved in, IEP PMID:12225545
- Ccl3 (C-C motif chemokine ligand 3): involved in, ISS; ISO
- Ccnb1 (cyclin B1): involved in, IEP PMID:16919876
- Cdh1 (cadherin 1): involved in, IEP PMID:17120308
- Cdk1 (cyclin-dependent kinase 1): involved in, IEP PMID:19237604
- Cdk2 (cyclin dependent kinase 2): involved in, IEP PMID:17343987
- Cdk4 (cyclin-dependent kinase 4): involved in, IEP PMID:17343987
- Cdkn1a (cyclin-dependent kinase inhibitor 1A): involved in, IEP PMID:17460069
- Chka (choline kinase alpha): involved in, IEP PMID:7852267
- Chuk (component of inhibitor of nuclear factor kappa B kinase complex): involved in, IEP PMID:12361703
- Cldn1 (claudin 1): involved in, IEP PMID:17120308
- Cps1 (carbamoyl-phosphate synthase 1): involved in, IEP PMID:14625847; IEP PMID:20452409
- Cst3 (cystatin C): involved in, IEP PMID:16414118
- Ctrb1 (chymotrypsinogen B1): involved in, IEP PMID:2452633
- Cyp17a1 (cytochrome P450, family 17, subfamily a, polypeptide 1): involved in, IEP PMID:17291543
- Cyp1b1 (cytochrome P450, family 1, subfamily b, polypeptide 1): acts upstream of or within, ISO | involved in, IEP PMID:7788849
- Cyp4f1 (cytochrome P450, family 4, subfamily f, polypeptide 1): involved in, IEP PMID:9744542
- Ddit3 (DNA-damage inducible transcript 3): involved in, IEP PMID:20026213
- Dhx15 (DEAH-box helicase 15): involved in, IEP PMID:23275536
- Dnmt1 (DNA methyltransferase 1): involved in, IEP PMID:23433207
- Dnmt3a (DNA methyltransferase 3 alpha): involved in, IEP PMID:23433207
- Dnmt3b (DNA methyltransferase 3 beta): involved in, IEP PMID:23433207
- Drd2 (dopamine receptor D2): involved in, IEP PMID:19576243
- Eif2ak2 (eukaryotic translation initiation factor 2-alpha kinase 2): involved in, IMP PMID:18535002
- Fas (Fas cell surface death receptor): acts upstream of or within, ISO | involved in, IEP PMID:17900647; IEP PMID:21384494; IEA
- Fga (fibrinogen alpha chain): involved in, IEP PMID:6169715
- Fos (Fos proto-oncogene, AP-1 transcription factor subunit): involved in, IEP PMID:11295234
- Fosl2 (FOS like 2, AP-1 transcription factor subunit): involved in, IEP PMID:11295234
- Gabrb1 (gamma-aminobutyric acid type A receptor subunit beta1): involved in, IDA PMID:2479580
- Gad1 (glutamate decarboxylase 1): involved in, IEP PMID:23932495
- Gata6 (GATA binding protein 6): involved in, IEP PMID:9188781
- Gria1 (glutamate ionotropic receptor AMPA type subunit 1): involved in, IMP PMID:20165912
- Grin2b (glutamate ionotropic receptor NMDA type subunit 2B): involved in, IEP PMID:19954077
- Gstp1 (glutathione S-transferase pi 1): involved in, IEP PMID:19790251
- Hspa9 (heat shock protein family A (Hsp70) member 9): involved in, IEP PMID:7901206
- Ikbkb (inhibitor of nuclear factor kappa B kinase subunit beta): involved in, IEP PMID:12361703
- Kcnc1 (potassium voltage-gated channel subfamily C member 1): involved in, IEP PMID:18775767
- Kcnc2 (potassium voltage-gated channel subfamily C member 2): involved in, IEP PMID:18775767
- Kdm5c (lysine demethylase 5C): involved in, IEP PMID:23932495
- Lcn2 (lipocalin 2): involved in, IEP PMID:22366155
- Lyn (LYN proto-oncogene, Src family tyrosine kinase): involved in, IEP PMID:16529858
- Maob (monoamine oxidase B): involved in, IEP PMID:16904659
- Mapk1 (mitogen activated protein kinase 1): involved in, IDA PMID:17651772
- Mapk3 (mitogen activated protein kinase 3): involved in, IDA PMID:17651772
- Mapk9 (mitogen-activated protein kinase 9): involved in, IEP PMID:15504737
- Mdm2 (MDM2 proto-oncogene): involved in, IEP PMID:16598789; IEP PMID:17905399
- Mgmt (O-6-methylguanine-DNA methyltransferase): involved in, IEP PMID:20011461
- Mlh1 (mutL homolog 1): involved in, IEP PMID:20127075
- mt-Cytb (cytochrome b, mitochondrial): involved in, IEP PMID:7482592
- Nefl (neurofilament light chain): involved in, IEP PMID:18001836
- Pdgfrb (platelet derived growth factor receptor beta): involved in, IEP PMID:17654254
- Pdxk (pyridoxal kinase): involved in, IEP PMID:3007703
- Pdxkl1 (pyridoxal kinase like 1): involved in, IEP PMID:3007703
- Pebp1 (phosphatidylethanolamine binding protein 1): involved in, IEP PMID:11166120
- Penk (proenkephalin): involved in, IEP PMID:23410195
- Pon1 (paraoxonase 1): acts upstream of or within, ISO | involved in, IBA; ISO
- Pon2 (paraoxonase 2): involved in, IBA
- Pon3 (paraoxonase 3): involved in, IBA
- Prkca (protein kinase C, alpha): involved in, IEP PMID:17728094
- Prkcg (protein kinase C, gamma): involved in, IEP PMID:12560106
- Rad51 (RAD51 recombinase): involved in, IEP PMID:24243707
- Reln (reelin): involved in, IEP PMID:16733048
- Rps6kb1 (ribosomal protein S6 kinase B1): involved in, IEP PMID:15342961
- Sdc1 (syndecan 1): involved in, IEP PMID:12135485
- Slc19a1 (solute carrier family 19 member 1): involved in, IEP PMID:20451541
- Slc23a1 (solute carrier family 23 member 1): involved in, ISS; ISO
- Slc6a1 (solute carrier family 6 member 1): involved in, IEP PMID:14500747; IMP PMID:14643747
- Srsf9 (serine and arginine rich splicing factor 9): involved in, IEP PMID:23275536
- Star (steroidogenic acute regulatory protein): involved in, IEP PMID:20610472
- Tgfbr1 (transforming growth factor, beta receptor 1): involved in, IEP PMID:16682418
- Tk1 (thymidine kinase 1): involved in, IEP PMID:6642140
- Tlr2 (toll-like receptor 2): involved in, IEP PMID:15535030
- Tlr4 (toll-like receptor 4): involved in, IEP PMID:15535030
- Tyms (thymidylate synthetase): involved in, IEP PMID:8781506
- Ugt2a1 (UDP glucuronosyltransferase family 2 member A1): involved in, TAS PMID:1900353
- Wdr35 (WD repeat domain 35): involved in, IEP PMID:23289926

Genes annotated directly: acts upstream of or within, ISO (25):
Abcb1b, Ddc, Xpa, Slco1b2, Mbp, Cnp, Abcb1a, Wapl, Abcc2, Ercc6, Abcc1, Col6a1, Fmc1, Slc18a2, Gjc2, Gucy2c, Scn9a, Scn8a, Comt, Gpx1, Ugt1a1, Htr1d, Cyp2f4, Cyp1a1, Abcg2

Genes annotated directly: involved in, ISO (8):
- Ccl4 (C-C motif chemokine ligand 4)
- Slc6a14 (solute carrier family 6 member 14)
- Ccl5 (C-C motif chemokine ligand 5)
- Slc30a4 (solute carrier family 30 member 4)
- Ttpa (alpha tocopherol transfer protein)
- Scfd1 (sec1 family domain containing 1)
- Slc7a11 (solute carrier family 7 member 11)
- Scn11a (sodium voltage-gated channel alpha subunit 11)

Genes annotated directly: involved in, IEA; ISO (4):
Aqp10, Dhrs2, Slc6a4, Trpm6

Further genes annotated to more specific terms (204):
Slc17a3, Prdx2, Hif1a, ENSRNOG00000069013, Ambp, Gsta1, Gpx6, Abcg3l3, Sod3, Txnrd1, Chrna7, Cyp11a1, Hsd3b1, Rdh11, Gstm2, Selenos, Hbb-b1, Urod, Slc39a8, Hba-a2, Edn1, Gstm7, Alas1, Ugt1a5, Scn2b,
Sirt1, Mt4, Hsd17b3, Fabp1, Park7, Akr1a1, Hba-a1, Slc22a18, Grin1, Adh4, Gsta4, Fis1, Akr1b15, Ptpn13, Inhbb, Mgst3, Slc30a10, Akr7a3, Prdx4, Trpa1, Scn3a, Prdx5, Arg2, Map1b, Mgst1,
Gstt1, Pcsk1n, Aifm2, Mt3, Abcg3l4, Pink1, Duox2, Cp, Havcr1, Gpx4, Epx, Apom, Mpo, Mgst3l1, Prdx3, Fech, Aadac, Gpx8, Th, Clybl, Cers1, Suclg1, Ednra, Sult1a1, Nnt,
Ptgs1, Ccs, Gstk1, Tnf, Gsta2, Fancc, Esr2, Muc2, Tst, Oscp1, Ehmt1, Hagh, Kdm6b, Mapda, Pxdn, Adk, Nfe2l2, Abcb6, Txnrd2, Gstm1, Slc22a3, Gucy1a1, Arg1, Atp7a, Selenot,
Gria3, Gstt2, Mtarc2, Gstm5, Sod2, Lancl1, Gsto2, Gstz1, Ehmt2, Rab29, Gpx3, Rdh12, Akr1b10, Oprd1, Esd, Slc47a2, Bak1, Gbp6, Cdh13, Sesn2, Prxl2a, Ptgs2, Ralbp1, Prkn, Tpo,
Scn1b, Atp7b, Akr7a2, Srd5a1, Rab40b, Tp53inp1, Sucla2, Mt2, Gpx7, Gria2, Gpx2, Mb, Adh5, Kdm1a, Aldh2, Gsta5, Nos3, Sult2a1, Slc30a1, Gsta3, Nr4a2, Apoa4, Clic1, Kdm5b, Ces2h,
Gsto1, Cygb, Slc22a2, Slc11a1, Prdx6, Aqp8, Slc29a4, Aldh1b1, Nxn, Sesn1, Pnkd, Haghl, Abtb2, Mtarc1, Txndc2, Gstt3, Gdf1, Ache, Pgp, Uba52, Clic2, Txnrd3, Aldh3a1, Gatd1, Mgst2,
Alox5ap, Ogt, Txn1, Abcg3l2, Cyp19a1, Gria4, Aldh1a1, Ppp1r9a, Sod1, Htra2, Ubiad1, Lpo, Aqp9, Apoe, Ltc4s, Prdx1l1, Mt1a, Prdx1, Ptges, Srxn1, Gpx5, Prkce, Gfer, Slc47a1, Grin2a,
Cpox, Shc1, Nqo1, Gsr

GO term: response to toxic substance
Any process that results in a change in state or activity of a cell or an organism (in terms of movement, secretion, enzyme production, gene expression, etc.) as a result of a toxic stimulus.
Identifier: GO:0009636
Parent terms: is a response to chemical
Child terms with annotated genes: response to herbicide (16); response to mycotoxin (9); response to insecticide (25); response to fungicide (20); cellular response to toxic substance (148); detoxification (153)
